# mmu-miR-26a-5p (part 2 of 2)

Organism: Mus musculus
Source: DIANA-TarBase v9

Targets supported by HITS-CLIP, continued:
Ikbip Bcl6 Wdr59 Ecpas Ncf4 Mrpl45 Ugt2b35 Ppp4r3b Slf1 Mad2l2 Spry2 Wipi2 Osbpl8 Fam131a Sec16a Noct Nfil3 Rapgef5 Sf3b6 Ankrd12 Isy1 Med16 Ssx2ip Ube2d3 Mrps21
Ssr4 Mboat1 Efnb2 Tbc1d2b Cyfip1 Ank Ttc39b Hbegf Evi5 Pdpr Csnk2b Ufsp2 Irf1 Bltp3a Coro1b P4ha2 Gm49339 Dgke Dennd1c Prune1 Myo18b Fyb1 Rnf185 Hnrnpab Kbtbd4
Def6 Dnajc14 Pdk3 Scd1 Necab1 Naa35 Tcf7l2 Sdc2 Mga Wdr48 St3gal4 Pex7 Kpna3 Pgrmc1 Pdcd7 Fam216a Zfp955a Snrpa1 Mat1a Sf3a1 Cox7a2 Usp14 St6galnac3 Txndc11 Nipa2
Pgm1 Pbk Pttg1ip E2f3 Cpsf1 Dhdh Arhgap18 Sfmbt1 Fermt2 Flywch1 Elmo1 Sh2d3c Enox2 Mrps31 Prmt2ip Ctc1 Itprid2 Tmem164 Rbm22 Clk4 Cep44 Ppp4r3a Gmpr Etaa1 Dock2
Mllt3 Tjp1 Aip Rbbp4 Ccdc90b Hpd Cpe Sfpq Dipk1a Nup188 Ralgps1 Gja1 Heatr5b Slx4 Klhl4 Aco2 Gpt Ppm1h Fhod3 Gng2 Casp12 Mad2l1bp Pphln1-ps1 Polr3d Lpl
Tnfrsf1b Camk2n2 Apon Crebrf Lpgat1 Arl6ip5 Tmx4 Slc9a6 Sema7a 9130401M01Rik Sema3e Kbtbd11 Pi15 Il6ra Mettl18 5031439G07Rik Mto1 Itgav Ctps1 Fbxo38 Zfp677 Stoml2 Cetn3 Appl2 Maged1
Osbp Rfc1 Tstd2 Mcfd2 Malt1 Pds5a Orm1 Cdk16 Spata13 Gal3st3 Timp1 Hoxc4 Mlst8 Rufy2 Wiz Ube2v2 Tbc1d9b Pkp2 Etfb Myo1g Cbx4 Maoa Fgb Rps6ka3 Ppip5k2
Kdm7a Tmem170b Ptprd Idh1 Cd63 Fam13b St8sia6 Map3k20 Clasp2 Rbl1 Rnaseh2b Shc1 Mgrn1 Ankrd44 Myo6 Trim27 Ctbs Ndufs8 Btrc Mtch1 Wasf2 Abhd17a Ppfibp1 Zfp462 Smdt1
Ndrg1 Trappc11 Rnf115 Set Inpp5d Anks1 Zfp142 Gabrb2 Setbp1 Wdcp Pxdn Tmem167b Prkcd Mgat4b Tinf2 Tut7 Ctss Hephl1 Lrrc39 Zfp58 Gramd4 Etnk1 Ocrl 1600012H06Rik Fen1
Cad Pla2g6 Sptan1 Pkp4 Gem Rpap1 Hif1an Tial1 Utp20 Pik3cg Ceacam1 Tmem209 Cct3 Usp2 Fbxl7 Eci1 Cpsf7 Rgn Champ1 Eif5a Umps Slc15a3 Bmi1 Fgf2 Foxk1
Mrps5 Sdha Nomo1 Bsg Fars2 Trit1 Trim59 Usf3 Spn Zfp512b Arhgef6 Nudcd2 Cab39l Rad54b Itgb2 Irf9 Abcg2 Ttc3 Eaf1 Ca12 Trim6 Grin2a Ndufa10 Trappc4 Ciapin1
Ptprg Tbc1d4 Zfp507 Peak1 Sall2 Zbtb35 Zfp455 Mtx3 Sgms2 Prpf39 Ugdh Arglu1 Prmt1 Gabarapl2 Uty Yars1 Amot Tbl2 Ell2 Dhx16 Ipo13 Gimap6 Usp32 Usp20 Mrpl30
Klhl20 Fbxw8 Ndfip2 Arhgap29 Sdcbp Chn2 Dhx9 Vdac1 Slc25a39 Pex12 Stub1 Tle5 Slc25a20 Zfp322a Cmya5 Arhgap9 Taf13 Pon2 Srp9 Yrdc Aldh2 Ssh2 Akr1a1 Trmt5 Afm
Tcf4 Krt80 Lratd2 Crebbp Elmod1 Agtpbp1 Tmem250 Brd7 Snrnp200 Gfm1 Rnf125 Cops4 Kras Uchl3 Ldb3 Rbfa Uchl5 Gpc1 Jag1 Slc20a2 2210408I21Rik Utp6 Ssb Zfp287 Gramd2b
Tcf7l1 Usp37 Tmtc1 Fam193b Tet1 Zdhhc7 Rnf111 Gstk1 Yap1 Abtb1 Esyt2 Jrkl Erc2 Birc3 Tnfaip3 Dna2 Prcp Rhbdf1 Stxbp1 Sesn3 Zpr1 Ap1g1 Lzic Plec Satb2
Zfp326 Baz2b Irf6 Cst3 Tle4 Arel1 Zfp62 Lonp1 Klhl25 Dennd11 Rrbp1 Mtus1 Atl2 Med15 Exo1 Clcn4 Atp11c Copg2 Stil N4bp3 Usp42 Dab2 Coro1c Cyth3 Dcn
Birc5 Zfyve26 Sacs Map2k6 Tmpo Rassf2 Nr4a1 Rbm5 Actb Dnajc13 Vmp1 Ndufv2 Mrpl11 Trim72 Spen Rab8b Syncrip Tmem234 Ankfy1 Taf1 Srd5a1 C2cd3 Ankrd23 Yjefn3 Vmac
Psmd2 Zc2hc1a Hnrnpa1 Slc39a10 Tnip3 Ids Prox1 Wdhd1 Zfp189 Timm50 Dmxl1 Parpbp Parp9 Hdlbp Bnc2 Ehd2 Snw1 Flrt3 Sp4 Kbtbd12 Zfp362 Tns3 Map2k4 Itpa Mlxipl
Nat8f2 Cdr2l Rad18 Zfp141 Bend4 Trappc5 Iqgap2 Zkscan3 C9orf72 Nup107 Csnk1d Flad1 Sez6l Rprd2 Pan2 Acox1 Polr2m Srcap Rnf139 Prrc2c Rreb1 Srp19 Ranbp10 Has2 Fkbp3
Ces3a Cd3e Lrrc17 Chd2 Rxylt1 Tmem229b Bicra Apob Il7r Slc6a13 Wdfy2 Eif2s2 Slc75a1 Sdc3 Cep72 Klhl11 Mccc2 Tpgs2 Lmln Smim26 Psma6 Snx13 Lmo7 Psmb2 Arhgap21
Npc2 6030458C11Rik Ogfr Ap1ar Rars1 Tigd2 C1qtnf9 Jph2 Gfi1 Mzt1 Ndufb5 Carmil1 Vcan Cops2 Ctdspl2 Bcs1l Aadac Scyl2 Dnaaf9 Nek9 Zfp275 Emilin1 Stmp1 Armc1 Igdcc4
Nectin2 Cdin1 Ywhab Jarid2 Zmynd11 Snrpd1 Nol6 Gpatch2 Ddx39b Tmed9 Tbx3 Elovl3 Slc22a5 Ppp4r1 Lasp1 Rras Atad3a Slc38a2 Slc27a2 Cd80 Cd99l2 Mex3a Rdx Phlpp1 Itgb7
Gatad2b Immt Fbxo28 Ttr Gm20431 Aars1 Rrm2 Gsk3a Vps18 Cyp2j5 Ccne2 Ripor2 Spats2 Tbrg4 Cdk5r1 Supt20 Zfyve21 Mosmo Tmem50b Prpf38b Mrpl15 Chst2 Strn3 Nt5dc1 Clec4f
Mlf2 Hmgb2 Pabir1 Ndufaf8 Dip2c Uaca Exoc4 Rtn1 Cxcl2 Tnfaip8 Tsc22d2 Cdc42bpa Met Rbak Gnb5 Galk2 Cnppd1 Mthfr Gsdmd Gapvd1 Klhl23 Cdkn1b Midn Dtd2 Sec31a
Srrt Tcerg1 Hectd4 Afg2a Stap1 Dars2 Bag1 Gphn Zc3h4 Cgn Pkm Tnfrsf10b Ppa2 Ano6 Stk11 Sppl2a Mfn1 Rtl8a Mknk2 Pm20d2 Naa16 Rbms1 Anks3 Cstf2 Gm49369
Parp4 Prkd3 Uba6 Trappc2 Rgl1 H2-M3 Surf4 Smim30 Nkd2 Rccd1 Rhoa Tnni2 Apoa5 Lamtor3 Septin7 Dennd5a Tasor Dnajc3 Fam53c Khdrbs1 Myl7 Ergic2 Exosc6 Dmac2 Slc8a1
Fam168a Gstz1 Mettl21a Kcnh7 Card19 Ms4a4b Cyp2s1 Srsf4 Gpd1 Lemd3 Capn10 Lsm4 Tram1 Acod1 Hmgcl Spry1 Zfp729a Zkscan1 Cpeb3 Tfpt Msrb3 Acsl1 Dennd10 Zfp120 Ddx11
Ddx55 Pafah1b2 Ankrd26 Maml1 Csnk1g3 Prmt6 Arl6ip6 Add2 Lgals9 Apeh Serpina1d Zfp512 Slamf6 Rhobtb2 Skida1 Actr10 Pde4dip Tcf12 Glmn Aim2 Nav3 Pard6b Cap1 Nr4a3 Dedd
Qki Bag5 Ccna2 Lonp2 Zfp628 B3gnt2 Snx5 Xpo7 Rnh1 Calcoco1 Cyp8b1 Edrf1 Slc16a6 Mmd Actn3 Tbce Anln Unc80 Ppif Gxylt1 Mdn1 Ubn2 Gabrb3 Cxcl1 Crp
Ccdc25 Ubl5 Frk Dlgap4 Gpt2 Pitpnc1 Synpo2 Agxt Ubxn4 Zfp410 Frrs1 Mrfap1 Kcnq4 Metrn AI837181 BC005537 Nbeal1 Slmap Ncoa4 Trim33 Klf7 Rdm1 Sf3b2 Nfic Kantr
Masp1 Caprin1 Ier5 Cfhr1 Grap2 Macir Bicral Abhd5 Bard1 Megf8 Oat Atp7a Fmo1 Pter Omg Pfdn4 Spg11 Bahcc1 Rdh14 Rtn3 Cdc40 Abcb7 Stxbp3 Postn Sidt2
Anapc16 Ttc13 Extl2 Scn1b Macf1 Atp10a Ubash3a Cdc42se2 Ss18l1 Chtf8 Ctsd Osgin1 Rwdd1 Strn Nid1 Zzz3 Camkk2 Spcs2 Slc7a6 Jun Ralgds Pdcd10 Bub1b Ehmt1 Zfp770
Ugcg A1cf Cpeb2 Piezo1 Nsun2 Nav2 Ncoa6 Wdr5 Tlr13 Diaph2 Gmppb Baiap2l1 Samm50 Tmem8b Arid2 Lpp Zfp456 Pacs1 Agfg1 Ccdc80 Kif20b Adipor2 Smc5 Zfp609 Dntt
Mcc Fxr2 Tead1 Zfp937 Nrsn1 Maea Elp2 Ipo9 L2hgdh Add1 Ifih1 Fam174a Kidins220 Gspt1 Tmem175 Zfp831 Tra2a Exosc8 Obscn Cul3 Mapkbp1 Usb1 Slc36a1 Eif4g2 Taf12
Fyn Trp53rkb Fbxo11 Atad2 Znhit6 Yaf2 Cdkal1 Csgalnact1 Spire1 Entpd6 Rab5c Psmg2 Hipk1 Jade3 Emc4 Acsm3 Taf1d Pik3r1 Daam1 Dnajc27 Efhd2 Wdr35 Sbf1 Bri3 Lss
Mxd4 Tgfb2 Gnl1 Rsbn1 Mtap Crybg2 Fsd2 Fsd1 Cyb561a3 Vegfb AU040320 Akr1c19 Fgl1 Enc1 Sntb1 Aaas Rnf7 Ints10 Cbll1 Vars1 Rnf13 Scarb2 Stk26 Fga Rab8a
Zfp110 Fbh1 Maco1 Lrrc1 Rrm2b Ubd Lyst Emg1 Rere Nfat5 Ccnd3 Dhx40 Tnfrsf4 Mink1 Col1a2 Ptgr2 Bdh1 Ralgapb Atp13a3 Yipf1 Ggt5 Ablim1 Rpgr Traf6 Atp11a
Mtf1 Dgkz Paics Acbd5 Ccdc9b Hibch Gsn Crtc3 Ammecr1 Orc5 F11r Fads2 Trim7 Ppara Cnp Cmas Vps13a Traf2 Pik3ip1 Mims1 Elmod2 Cpne2 Lmbrd1 Mbd5 Dhodh
Gpr65 Gdap2 Fam133b Stk38l Ppp3ca 4930523C07Rik Abhd13 Mphosph9 Gm44502 Sepsecs Ptpn3 Nol7 Lipg Slc7a11 Usp46 Nkain1 Calm1 Cse1l Usp47 Mlec Sorbs2 Cyp4f14 Cnot3 Esr1 Dyrk1a
Tnpo3 Gm28635 Cog6 Npepps Ocln Ddx24 Coq8a Hacd3 Tgoln1 Srgap3 Pum1 Seh1l Ube4a Nrarp Cebpb Pex3 Malsu1 Sulf2 Smad6 Ptger4 Cbx2 Lsm1 Nubp2 Rnf17 Gabpa
Herc4 Wdsub1 Mnt Cmtm8 Rbm33 Flot1 Ap3b1 Fgd6 Shtn1 Atp6ap1 Lrp1 Cdk6 Zswim8 Man1a2 Rbms3 Zdhhc9 Bsdc1 Rsu1 Sar1a Katnbl1 Cdc27 Syne2 Pole2 Tlk2 Ppib
Rilpl1 Ptar1 Ntaq1 Resf1 Ddi2 Cblb Esco1 Cpsf2 Prmt5 Arhgap32 Septin10 Serpinf1 Pcmtd1 Rnf130 Myo1c Ncoa2 Adam8 Tbc1d7 Slco4a1 Rhog Plau Ptpra Plxna2 Mcrip1 Tef
Celf1 Atp1a2 Abhd17b Purg Ndufaf4 Emc7 Tbcd Eif5b Gabra1 Tmem186 Aox1 Mplkip Hs3st3b1 Tbc1d30 Harbi1 Txlnb Tex15 Prdm1 Dock1 Cnnm4 Atp1b3 Zfp319 Cep83 Chek1 Lgals3bp
Plp1 Ndufaf7 Lifr Sec63 Ppp4r2 Kcnk6 Actn1 Cul4a Wac Utp4 6430548M08Rik Hgs Cep95 Bltp2 Mccc1 Eif4h Pde2a 2310061I04Rik B3gat3 Rab3ip Afg1l Ptp4a1 Usp24 Stx7 Zc3h12c
Eef1akmt2 4930503L19Rik Bzw1 Igfbp7 Med9 Slc44a1 Gcn1 Iqsec2 Mtf2 Map4 Mtpap Qng1 Dars1 Nrp2 Styxl2 Gm20604 Prkacb Arhgap23 Ino80c Ap4b1 Dock10 Tmem161b Lamc1 Nck1 Jmjd6
Sbk1 Utp15 Nemf Casp8 Pals2 Uck2 Chmp5 Xrcc2 Fam114a2 Dynll2 Mtrex Depdc5 Mia2 Tonsl Tgtp1 Nanos1 Foxn2 Brip1 Gars1 Tbx20 Mrpl49 Asrgl1 Ltbp4 Wdr76 Cox5a
Ifitm3 Adar Tom1l2 Ropn1l Uba2 Bbs10 Lancl2 Cdyl2 Slc16a7 Vgll4 Desi1 Zfp934 Maob Sh3bgr Galnt1 Pkn2 Cyp2e1 Hdac2 Trip11 Hacd1 Siglece Epm2a Pcna Tbcel Hmga2
Nt5dc2 Fut8 Rbpms Arrb1 Atf1 Dusp11 Rell1 Prepl E2f2 Prkch Mprip Hccs H2ax Dennd4a Fancd2 Lztfl1 Eeig1 Abca5 Col4a1 Helb Vps72 Chordc1 Abcg1 Mcm4 Hivep1
Gpcpd1 Ackr5 Abcc9 Atxn2l Slc11a1 Ddx60 Lrrc42 Vps13c Ccdc127 Pdik1l Sh3glb2 1700030K09Rik Aars2 Srpx2 Stam Gtse1 Cpeb4 Sash3 Glyr1 Copb1 Hip1 Cog3 Dpysl3 Tmx3 Eya4
Cd72 Zwint Stip1 Gm49318 Tnfaip8l2 Serpina3n Atrx Ppargc1b Ivd Nell2 Dnal1 Gripap1 Gm49027 Elovl7 Ajuba Glud1 Psmc1 Stt3b Ubap2 Rab9 Commd3 Col14a1 Hmmr Zdhhc15 Tfg
Klhl31 Timm10 Kcnn4 Cstf1 Sephs1 Ptdss2 F2rl1 Yipf4 Bmpr2 Pcnx4 Ppp1r15a Zfp532 Pink1 Nudt16 Mlip Rmc1 Usp7 Zfhx3 Socs7 Tyw2 Psme3 Klf9 Mbnl3 1110004F10Rik Hacd2
Ncs1 Stard9 Dlgap1 Esrp2 Ugt2b5 Fetub Mms19 Lyar Dcun1d3 Fam168b Zcchc8 Pzp2 Msl1 Sdhaf2 Slc1a1 Itgb6 Gzf1 A430005L14Rik Map3k12 Ate1 Cybb Bcr F5 Lrrc2 Mzb1
Glrx Fah Fam124a Ndn Gtf2e2 Sell Eif4g1 Arih1 Tnfaip2 Nucb1 Tubgcp6 Cd180 Nup37 Thrb Magt1 Gse1 Hpgds Ndufb10 Gimap4 Rgs3 Eno1 Cdca7 Cited2 Sbf2 Pdzd8
Ptpro Zfp281 Map2k7 Tap1 Arl2bp Add3 Fbln2 Paqr8 Calm3 Homer1 Dcun1d2 Dym Prc1 Msh2 Or7g30 Tmem65 Usp27x Ddn Nudt7 Cav1 Tmem168 Pptc7 Pam Trim44 Polr2a
Zfp467 Map3k7 Adam11 Ppie Brd8 Utp11 Afap1 Bcl9l Lmcd1 S100a6 Klhl9 Atg3 Atg13 Tmem64 Mlycd Nhsl3 Ldhb Serinc1 Utp3 Wapl Plpbp Uri1 Tomm20 Prdx6 Serpinh1
Sumo3 Srr Gpihbp1 Grina Nub1 Pxylp1 Zfp451 Med27 Psmd14 Ep300 Arid4b Sbno1 Lrrc8c Cinp Ndufs4 Arhgap44 Dnajc8 Rcbtb1 Nt5c3 Vamp4 Spryd7 Rps6kc1 Xirp2 Iars1 Abcg5
Crmp1 Sun1 Snrnp70 Oxsr1 Pdp1 Rnf5 Srpra Gk5 Ptpn12 Sdf2 Gba1 Aldh1a1 Tent4b Gorab Gimap8 Plpp3 Ercc6 Acad11 Npat Klhl42 Ogfod1 Tram1l1 Bub1 Slc39a9 Huwe1
St6galnac4 Dgcr2 Etv6 Selenbp2 Syvn1 Epdr1 Cyp1a2 Vwa8 Cass4 Cnot1 Pigv Ikzf3 Mb21d2 Gemin7 Atp6v1h Rpl34 Ddx6 Elovl5 Efcab14 Sardh Timd2 Atg10 Ercc6l AU022252 Fpgt
Tceanc2 Opa1 Slc3a2 Fos Psmb7 Fgfrl1 Csf1 Marcks Dnmt3a Raph1 Tpm3 Stat6 Hcfc1 Foxp1 Ctnna1 Zcchc9 Srsf2 Cyb561d1 Erlin2 Nacc1 Fcsk Ncapd3 Gucd1 Utp14b S1pr2
Stag1 Fstl1 Scarb1 Isca1 Actl6a Cfap20 Aqp5 Ccdc141 Dsg3 Nploc4 Ndc80 Nmt1 Igfbp1 Golim4 Prkrip1 Prps1 Wdr82 Vps33a Dtx4 Lrp12 Ostf1 Ptgds Atxn7 Ptk2b Ttc12
Itch Prex2 Acsl4 Simc1 Ark2n Tlr7 Obi1 Bnip2 Lurap1l Adcy7 Ppp6r3 Hif1a Nt5dc3 Pccb Hmcn1 Plekha2 Syngr3 Aatf Tmem165 Rbbp6 Cdc42 Matr3 Esrrg Dipk2a Dtymk
Cdc34 Nceh1 Alkbh1 Junb Zfp36l2 Clspn Nudt11 Raver1 Cflar Mrc1 Hspb2 Hps5 Frmd4b Vps33b Stbd1 Ptprz1 Ccdc186 Tgfbrap1 Sufu Cmtr1 Kif26b Srek1 Nktr Crls1 Ahdc1
Prkag1 Ndufs2 Vangl1 Lgals8 Cs Snx12 Btbd8 Atg4d Srebf1 Med25 Ndufa6 Nsmce1 Dhdds Grb2 Fbxo21 Ppm1f Tacc2 Rhob Klhl15 Tet3 Tor1b Eme2 Odr4 Ptprk Lims1
Ndrg2 Synpo2l Fa2h Lhfpl2 Bach1 Slc9a9 Dhx32 Cavin1 Tspan14 Ypel2 Spata31d1d Hsd17b12 Itpripl2 Nuak1 Stam2 Gpi1 Clec14a Sigmar1 Rab17 Plag1 Gmcl1 Ano10 Diaph3 Cops3 Hrc
Il12a Erlin1 Cav2 Itpr2 Dennd4c Mpv17l Arpc3 Apbb1ip Lgmn Pcgf2 Wwtr1 Hk3 Fam32a Lrrc32 Mfn2 Cplane1 Kmt2b Dnmt3b S1pr1 Tecr Lzts3 Chrng Fam114a1 Fkbpl Cyth1
Mllt11 Samd4b Bcl2 Uvrag Kcnh1 Ung Jazf1 Trmt61a Errfi1 Prlr Mycl G0s2 Bbc3 Zc3h7b Tcf25 Uqcr11 Hells Uxs1 Ptpn21 Micu3 Rab14 Suclg2 Lipe Myb Ccar2
Smad3 Nfatc1 Zcchc24 Dda1 Helq Xpr1 Kif1a Islr Rptor Pex13 Paip2 Tmem123 Slk Tmem94 Rflnb Gcnt2 Gga2 Mfsd12 Aamp Glt8d1 Med8 Mrpl32 Ssu72 Ccnb2 Rack1
Hoxa11 Rcc2 Zyx Zfp382 Dcaf7 Slitrk1 Usp40 Pnrc2 Uhrf2 Fam120b Ifit1 Sem1 Akirin1 Hook1 Kdm6b Smim10l1 Tnks2 Hsd17b10 Ppp2r3a Gcnt4 Rpp14 Olfm1 Tdo2 Etfa Creg1
Gdi1 Thnsl1 Mtmr6 Gm21970 Gabra6 Usp31 Ift20 Gramd1b Ano8 Marchf7 Rusf1 Fbxl20 Adam9 Rmnd5a Disp1 Fbxl8 Dusp5 Smarcd1 Supt7l Ankrd46 Ube2g2 Ivns1abp Irf2bp2 Ift46 Hpf1
Cd274 Ugt2b1 Fnbp4 Mon1b Ust Pros1 Qtrt1 Rwdd4a Cacnb1 Ruvbl2 Pom121 Trir Mindy1 Clstn1 Rab3gap1 Adprh Plppr2 Brk1 Sfmbt2 Mpeg1 Kmt2c Rps15a Pabir2 Pms1 Arf1
Bax Sipa1l3 Calm2 Plcg1 Ccl9 Ltap1 Plekhg3 Dbt Frat2 Slc4a10 Slc39a1 Pura Ghr Pigf Casp8ap2 Chd4 Slc6a8 Tbc1d17 Mmgt2 Ube2z Bicc1 Haao Clptm1 Rbm10 Tmem120b
Zfp280c Strada Mast3 Arhgap11a Sh3pxd2b Rasal2 Rab30 Tgfbi Ccnt1 Stxbp6 Gm14325 Gjc1 Glrx3 Dcph1 Tmcc2 Adk Psap Inhba Cyp51 Ark2c Klhdc7a Lrrtm1 Nusap1 Trappc8 Tmed4
Stat1 Fyco1 Xtbd1 Sorbs1 Paxbp1 Crim1 Pik3r5 Siah1b Myh1 Khdc4 Zbtb16 Tnfsf8 Synrg Sh3bp5l Ik Ppard Ripk3 Nr1d2 Ripor1 Rinl Nfatc3 Tmem50a Itgb3 Ociad1 Dync1i2
Fnta Tbc1d10a Dot1l Mgat4a Setdb2 Hnrnpu Morc4 Glrx2 Tnfrsf18 Mcf2l Rps19bp1 Myo1d Nipal3 Atp5f1c Tex2 Efcab7 Prkx Mysm1 Hnrnpll Znfx1 Fgd3 Lyn Jmy Syne1 Slc16a1
Decr2 Skap2 Qsox1 Snrk Ubqln1 Vhl Cped1 Eif3a Tnnt3 Taok3 Dnajb14 Thoc2 Nedd9 Map4k1 Cilk1 Ppp1r9a Trap1 Sco1 Rnf181 Shroom2 Eif5 Kcnj2 Fry Pds5b Btg2
Cdc37l1 Maip1 Rbm7 D16Ertd472e Edc4 Xk Lsr Dusp16 Myef2 Tarbp1 Apoc4 Ppt2 Trim11 Crot Smad2 Ucp2 Coq10b Mtfr1 Itgb4 Eif3f Fubp3 Matn2 Pgap4 Ctdspl Arpc5l
Igf2r Zdhhc21 Epg5 Uprt Sqle Hsp90ab1 Srrm1 Zdhhc20 9430015G10Rik Cyp2d9 Sgms1 Ndufa13 Mef2c Ube2e2 Prr12 Slc17a5 Tram2 Cry2 Psmd1 Ctsa Ddx42 Zfp385a Rbm14 Sh3d19 Gnb1
Ldb1 Wee1 Bub3 Tatdn3 St3gal6 Riok3 Nr6a1 Msantd1 Smurf2 Srsf9 Rbm38 Vcl Etfdh Il10ra Dhx37 Ift56 Thap2 Pabpc1 Rnf43 Idh3a Slc35f5 Il15ra Cept1 Asb8 Nek1
Sord Nfatc2 Ca5b Cat Ipo11 Patz1 Arhgef12 Samd8 Cyba Patl1 Tmem230 Spred2 Tmem33 Lrig1 Kat6a Tuft1 Bltp1 Tes Cnot6l Metrnl Ciao2a Ing5 Prpf38a Sptssa Tasl2
Bcl2l2 Clns1a Yy1 Niban1 Picalm Mapk14 Ppp1r15b Thap12 Slc7a2 Kmt5b Slc36a4 E2f8 Nudt19 Get4 Gns Bmp1 Tbc1d32 Stx16 Slc10a7 Mtr Slc4a1ap Bcl7a Abcb4 Rnf167 Usp49
Npr1 Os9 Ranbp3 Mrps23 Slc25a36 Fat2 Iyd Il17re Epb41l4a Ndufv3 Mtmr10 Zfp251 Celsr2 Glis2 Fem1b Tgs1 Gab1 F9 Sirt1 Ubfd1 Armcx5 Abhd4 Arl5a Gtf3c2 Rsl1d1
Kif14 Ppargc1a Zdhhc6 Rhobtb3 Ppp1r3a Cfh Exoc1 Cpsf4 Cnr2 Arhgap4 Snx9 Clmn Akt1 Strap Slc50a1 Serpina1c Palmd Sec13 Stard7 Zfp207 Ccnk Dock5 Nynrin Srsf1 Atp11b
Pex26 Eif1ax Rpl4 Blm Ryr2 Elavl1 Sorl1 Lman2 Parp12 Eloa Tars1 Ttn Polr3k Zranb2 Ptpn14 Ppp2ca Ifi35 Faf1 Polk Flt4 Vamp2 Nol4l Map3k13 Ssrp1 Hykk
Trappc6b Otud5 Frmd6 Zbtb5 Ppp2r1b Fabp4 Brms1l Aco1 Pdxk Cand2 Septin2 Rplp0 Xylb Zfp871 Dennd2a Pole4 Nalf1 Ctso Itm2b Smarcc2 Camta2 Grwd1 Acadsb Smu1 Psmc3
Polr3g Maf1 Manbal Gatc Slc2a3 Acat2 Lamp1 Ube2v1 Mcl1 U2surp Gmeb2 Ptpa Dmtf1 Hdgfl3 Zmynd19 Ppp2r5d Mxra8 Vcpip1 Slc16a10 Dpy19l4 Stat3 Cnot2 Adgrl1 Dip2b Pde3b
Afap1l1 Rnf11 Cep85 Fxyd5 Uqcrq Atg101 Myo18a B9d1 Nol10 Tmtc4 Chic1 Zfp646 Cpt1a Iigp1c Fgfr4 Phc2 Gdpd1 Ranbp2 Smim7 Apool Tecrl Dyrk2 Syde2 Cdk13 Zfp213
Ppil2 Zbtb10 Mkks Pogz Galnt10 Kctd5 Btbd7 Fam20c Serinc5 Edil3 Tnrc6c Riok1 Ctdp1 Atad5 Galnt2 Ext1 Tmco6 Znrf1 Casp1 Gcc2 Gfm2 Znhit1 Spin4 Stat2 Megf10
Magi3 Bbox1 Ubap1 Rnf34 Ube4b Creb1 Cnksr3 Pfkl Srsf10 Rab43 Rp2 Masp2 Il6st Klkb1 Rffl Zfp951 Snx27 Celf2 Fbxo48 Meak7 Rsrp1 Cryzl1 Dcun1d4 Rgs16 Leprot
Depdc1b Fcna Six4 Dcaf17 Nab2 Mt2 Rnpep Ddhd1 Mapk7 Acads Rock2 Sparc Erc1 Eif4a1 Arhgap39 Zfp113 Cog4 Larp1 Nlrx1 Ola1 Zfp598 Ubqln4 Arhgap19 Per2 Tada3
Mrpl53 Tlk1 Foxk2 Gnb4 Acadm Igf2bp1 Cd93 Ap3d1 Pah Pparg Cdkn2aip Agps Tmed10 Mrpl10 Nfix Kctd6 St3gal3 Fgf21 Eif1ad Pacc1 Slc31a1 Sf3a2 Igsf10 Extl3 Epc1
Pi4k2b Msln Nqo1 Il17rd Mak16 Pank1 Cul5 Fcf1 H1f0 Aqp4 Nop56 Vasp Chtop Ackr3 Lmbrd2 Rpn2 2510002D24Rik Nfkb1 Fsd1l Polr3a Slc10a2 Exosc3 Rmdn3 Rab33b Snx1
Rhobtb1 Zbtb44 Snx15 Map3k14 Cpn1 Laptm5 Nipsnap1 Nup58 Zbtb9 Thap1 Tfdp2 Casp6 Fbxl4 Rlim Reck Hadha Pdcd1lg2 Rev3l Sppl3 Taf4 Ube2q2 Mast4 Fbxl3 Wls Arid1a
Zswim4 Ascc3 Asb15 Slco2b1 Rchy1 Cnot11 Uqcrb Orc4 Tmem144 Dag1 Lcat Eea1 Elp3 Ccnh Hic2 Gls2 Sh3bp1 Ak2 Slc11a2 Impact Ccdc47 Pold3 Bptf Uqcrc2 Znhit2
Taf5l Igsf8 Sirt3 Stk39 Abcb9 Grsf1 Tufm Ylpm1 Ptgs1 Nop14 Natd1 Ehhadh Camk1d Wdr91 Rnf220 Atg14 Lrr1 Mef2a Hnrnpa0 Gtpbp4 Mogs Slc25a42 Ccp110 Focad Slc35h1
Spin1 Atosa Ttc9c Cspg5 Llgl2 Hhatl Trmo Poli Far1 Golga3 Fam222b Gnpat Milr1 Ccdc9 Zbtb42 Sh2d2a Brap Ipcef1 Unk Hnrnph1 N4bp2l2 Metap1 Cacnb2 Icos Lcp1
Mical3 S100a10 Nemp1 Chp1 Cdyl Ldlr Calu Tmem176a Acsl6 Mdfic Anapc5 Cpsf3 Vps37a Fn3krp Nbeal2 Sap130 Ublcp1 Slc25a12 Hsbp1 Smcr8 Vav3 Rictor Igbp1 Plekhm3 Mxd1
Hnrnph3 Sowahc Usp45 Uroc1 Bbx Selenos Dhcr24 Nol11 Laptm4b Zfp518a Top2a Wdr3 Nek7 Dennd2d Slfn2 Crem Tpst2 Zfp367 Atad2b Ccn4 Dnajb4 Tgfbr1 Dhfr Tmem59 Timm29
Hnf4a Lbh Pcca Tirap Cadm2 Senp2 Nrip1 Wdr26 Tapt1 Tsc1 Lrrcc1 Ndnf Fat4 Serpinb9 Ccdc6 Zcrb1 Stk11ip Arhgap45 Pigx Brix1 Epb41l4b Thsd7a C1rl D8Ertd738e Dnajc5
Slc35e2 Kif2a Stab2 Rc3h2 Rbm24 Slc30a4 Trim21 Ugp2 Trappc3 Kif21a Hsd17b2 Cln3 Anxa2 Plk2 Stxbp5 Fosl1 Atp6v1c1 Abhd12 Atp23 Rbm3 Cdv3 Slc33a1 Drc8 Ogfod3 Il17ra
Ciao2b Tpra1 Bfar Sort1 Gm20538 Ing3 Nppa Pprc1 Trak1 Elk4 Mtmr3 Pgap1 Mtdh Pola1 Ndufa2 Gmfb Cysltr1 Trdmt1 Trpc4ap Noc3l Galnt7 Mapkapk2 Cnksr2 Ccn1 Camk2n1
Kcnab1 Dgkh Ddr1 Sec23ip Gprin3 Hal Adgrf5 Clpb Eif4a2 Casp3 Cebpz Adtrp Retreg2 Abcc2 Fbxw11 Steap2 Hmgxb3 Yae1d1 Zfp958 Pbrm1 Tpbgl Rgmb Micall1 Fam107b Hmgcs1
Slc24a2 Napg Hspa5 Plpp6 Ndufa1 Rasgrp1 Itk Mars2 Lpcat3 Slc25a46 Sema6a Cdc50a Myo5a Epcam Qrich1 Cbx1 Bms1 Rgma Dnmt1 Tnfrsf19 Pdgfc Ydjc Llph Arap2 Idua
Traf4 Inpp1 Eprs1 Pigm Mrpl12 Acsl3 Carf Dnajc16 Irgq Aspscr1 Vps35 Smim10l3 Gpnmb Parp3 Ebag9 Slc2a13 Ptprb Mrpl1 Son Exoc5 Slc35a3 Casz1 Yme1l1 Coa5 Sirt7
Ska2 Gm49496 Spata6 Mief1 Ddx23 Lpin2 Pex2 Zfp407 Lipa Rras2 Kif4 Pik3r3 Dcaf12 Rlf Rtf1 Asap2 Ints6 Psmd7 Fignl1 Ccl3 Otc Cd74 Crip2 Zmiz1 Ago1
Ifi47 Ubash3b Trmt2b Knl1 Plin3 Gtf2b Mllt10 Uqcrc1 Flvcr1 Lnx2 Atp13a2 Csde1 Slco3a1 Ccdc126 R3hdm2 Mthfd1l Adam19 Gtf3c1 Msn Ptpn23 Snd1 Rgl3 Rab5if Gak Zfp346
Kif5c Phaf1 Fkrp Narf Fancf Slc2a2 Zfp282 Akap7 Dcps Cd24a Eif5a2 Specc1 Tubb5 Abcc4 Tm9sf2 Gosr1 Smad5 Cap2 Ampd3 Zfp414 Gstm4 Cenpi Cln8 Drg2 Helz
Dvl1 Bbs12 Gopc Phospho1 Hsd3b7 Pcdh10 Parva Gm7694 Septin11 Klf12 Eif4g3 Gata6 Ccr5 Camk2g Eif2ak4 Nt5c St8sia1 Mdm4 Aig1 Slfn5 Pdlim3 Pmepa1 Taf5 Cacna1c Dhx33
Tspan13 Aldh4a1 Top1 Fbxl14 9930012K11Rik Dmap1 Triap1 Filip1l Large1 Secisbp2l Pgm3 Tuba1b Luc7l2 Hint3 Ankrd49 Plekhm2 Ncor1 Fzd5 Capza2 Srp72 Gfpt1 Grcc10 Mterf3 Wnt9a Dcun1d1
Fmn1 Dgat2 Aldh3a2 Gxylt2 Chtf18 Naa40 Hivep2 Prdx4 Tuba4a Trim41 Arl14ep Tbc1d12 P2ry12 Slc18b1 Dsg2 Nfam1 Etv3 Kdelr2 Ttll7 Wwc2 Snapc3 Gata2 Birc6 Rap1b Msi2
Zfp26 Sfr1 Alb Sephs2 Mrpl17 Perp Trappc10 Atp2a2 Tomm6 Adss2 Ppp3cb Smad9 Ube2k Pip5k1b Ascl2 Dennd5b Ahnak Sh2b1 Map3k3 Exoc6 Pomp Apbb1 Cep68 Rela Galns
Atp6v0d1 Habp4 Mgat2 Alas1 Dnajb5 Cpne1 Pim3 Mid2 Tmem14c Rasa2 Uchl4 Txn2 Antxr2 Pigr Camsap2 Retsat Ap1s2 Crnkl1 Vezf1 Akap6 Ptov1 Mon2 Ccdc134 Tmcc1 Cdc42bpb
Atp5pf Cks2 Tacc1 Clic4 Rnf6 Usp11 Ubtf Ndufs5 Ankhd1 Fam219a Esam Fam91a1 Tnfaip1 Zfyve16 Ints6l Ilf3 Zfp433 Max Zbtb38 2510039O18Rik Tigar Adnp Paip2b Foxo1 Dclk1
Gys1 Sec24c Pls3 Gadd45a Jcad Nfib Ncapg2 Ogn Zfyve1 Col1a1 Rab15 Slc25a34 Sash1 Stox2 Metap2 Rae1 Alox5 Atxn10 Edem3 Ssbp3 Capns1 Klhl41 Acsl5 Sorcs2 Micu2
Terf1 Mn1 Gpsm1 Hecw2 Cdk8 Apbb3 Vps26a Adamts16 Phldb2 Mpp1 Exog Msantd7 Khk Arfgef1 Vps35l Rbmx Slc40a1 Lrrc58 Zhx3 Hmg20a Il2rg Wdr77 Slc14a1 Rhoc Prkdc
Gpx1 Tppp Dtx3l Mcur1 Cfap97 Cebpd Omd Pign Lrrc59 Hcfc2 Bhlhe40 Tmem170 Msl3 Pdp2 Ace Phlpp2 Zfp653 Adrb2 Atl3 Zeb2 Rif1 Hibadh Phf23 Czib Sqstm1
Stambpl1 Phb1 Selenoi Igsf6 Nap1l1 Tbc1d23 Ccl1 Acox3 Nsmce4a Slc4a7 Hgf Stom AI987944 Tnks Trmt11 Dock3 Synj2bp Mob3b Tapbpl Abhd18 Fmnl3 Gadd45b Rcl1 Angpt1 Heg1
Fbxo30 Samtor Recql5 Nebl Nol9 Polb Frmd4a Tln2 Mttp Amer1 Lcorl Galm Epm2aip1 Ak3 Kcmf1 Dock7 Rnf20 Dnajc21 Oxa1l Arnt Bloc1s4 Hnrnpul2 Ahr Odf2 Hagh
Stard4 Smad1 Mrps2 Phf20l1 H6pd Mrpl37 Cert1 Pygo2 Rnf123 Rfx7 B3galnt2 Tnfsf11 Med1 Slc6a6 Cxcl12 Stradb Otud7b Fam111a Psd4 Bclaf1 Slc25a15 Mbnl1 Cd9 Edem1 Fam221a
Sptbn2 Oxld1 Sec24b Atp6v1a Slc16a2 Hgsnat Pcbp2 Gstm3 Spred1 Cdk19 Mbtps2 Rcn2 Arhgap17 Smg1 Kdm2b Taf3 Sanbr Brwd3 Eid1 Epha1 Fastkd2 Ostm1 Slc49a4 Fcho2 Nudt21
Hk1 Pygl Usp36 Fam78a Gpn2 Thumpd3 Mgst1 Gpm6b Relch Msra Shroom3 Azin1 Pcdh19 Lrrc47 Lrch3 Mapt Il21 Gadd45gip1 Tnnc1 Atrnl1 Tent5a Dmd Mib1 Ndufaf5 Ppp1r13l
Tmf1 Rhot1 Ezh1 Vamp3 Fnbp1 Tpt1 Cct7 Mettl9 Chsy1 Kif1b Calr3 Ireb2 Zfp708 Ttc19 Slc72a1 Dlg4 Cc2d2a Myh6 Parp1 Tmc7 Cx3cl1 Stk17b Nucks1 Lta Ecd
Scd2 Rab7b Fat1 Kynu Hsdl2 Smarcad1 Nup205 Ndufa8 Fnip2 Zbtb11 Vapa Nhsl1 Actr3 Golgb1 C6 Ppm1l Stim2 Fmo5 Pkn3 Ltbp1 Capn15 Alox5ap Galnt12 Rnf19a Dram2
Cobll1 Bhlhb9 Gch1 Ogdh Spice1 Mmp15 Dusp3 Slc25a16 Mfap3 Siglec1 Pfkfb3 Vkorc1 Lancl3 Galnt3 Ccdc117 Tusc1 Phldb1 Arfip2 Cep290 Zbtb41 Cpt1b Ttpal Acsm1 Phka1 Ybx3
Sec62 Vtn Ptpn4 Usp13 Pdlim1 Rab6a Klf6 Cd5l Alg2 Rlig1 Yars2 Pold1 Adamts5 Naa30 Mob2 Ints2 Slc23a2 Tmem132b Shmt1 Grpel1 Mapk1ip1l Nr1h2 Cdh2 Tmem176b Espl1
Cdc123 Cep85l Nkap Nuak2 Cd81 Tmem87a Arhgap6 Tk2 Zfp318 Baz1a Kctd1 Nlgn2 Elfn1 Rsbn1l Trp53bp1 Dph5 Sec23b Ninj1 Gna12 Krit1 Yipf6 Parp8 Snx25 Tbc1d20 Tsc22d3
Ppp1r35 Whr1 Xbp1 Emp1 Smim15 Ndufb9 Carm1 Skic2 Ptrh2 Thada Pelp1 Ccl4 Abi2 Zdhhc3 Rpl22 Mfsd8 Haus1 Rnf217 Mmadhc Mid1ip1 Dapk2 Tgfbr3 Gk Fam8a1 Npm1
Arv1 Kdm5a Hmgcs2 Rev1 Entpd7 Mylk4 Pspc1 Zfp516 Apobec3 Mad2l1 Prr15 Aff3 Letmd1 Tomm34 Trak2 Ddb1 Zfpm2 Rfwd3 Fam20b Plagl2 Nav1 Zbtb21 Trim24 H2-Aa Ppp2r5e
Cul1 Cyb5rl Zfp72 Arrdc4 Synj2 Bckdha Atm Wars1 Zfp948 Hspa12a Eps15 Fchsd2 Nup98 Txnl1 Mex3b Rnf103 Prps1l3 Aldh1a7 Memo1 Pja2 Pcdhb16 Rnf113a2 Nudt12 Brf1 Abhd14a
Pnpla2 Ube2a Coq9 Ccdc28a Myom2 Wdr11 Nsun6 2310022B05Rik Creb5 Pdk4 Rapgefl1 Tlr4 Tmem151b Nfe2l2 Fhl1 Chic2 Cep192 Setd5 Trim37 Cd28 Lrp4 Tnfrsf9 Fbxo42 Galc Magi2
Cps1 Ganab Nbea Ywhag Tubb6 Fscn1 Naa15 Nr4a2 Usp28 Kpna1 Pik3cb Ethe1 Nnt Ptbp2 Gtf2e1 Rac1 Apoh Spry4 Atp9b Trpv2 Aggf1 Fnbp1l Prdm10 BC005561 Pgrmc2
Ssr3 Wsb2 Irx3 Arhgap26 Stk24 Rusc2 Rad21 Chka Cd2ap Zfp738 Ier2 Lnpk Pde8a Gatad1 Emilin2 Dctn3 Pi4ka Relt Gtf2h2 Asf1a 9530068E07Rik Ash1l Tal1 Cherp Ranbp9
Zbtb46 Themis Rrn3 Tomm70a Ftsj3 Mug1 Zng1 Tle3 Ldah Tob1 Hoga1 Mims2 Kmt2e Pdhx Ttc7 Ccng1 Popdc2 Tbc1d15 Rab27b Ufl1 Zbtb6 Nnmt Mmut Tmem184b Zdhhc18
Psmc5 Dbn1 Rora Igf1 Acin1 Sec24d Eri3 Cdk18 Tpp1 Fbxo8 Ralgapa1 Cald1 S100a16 Ppil4 Gcdh Prr13 Plekhb2 Slc12a7 Setdb1 Leng8 Nup153 Aopep Nup155 Dhcr7 Mylk
Abca2 Ubr7 Vash2 Gtf2i Akr1c14 Usp1 Bcl7b Dysf Dusp7 Rnf150 Pigq Pop1 Gmeb1 Casp2 Sdhc Scai Dsn1 Atp5pb Tspan6 Zfp81 Adh5 Gaa Vti1a Stc1 Synj1
Numb D5Ertd579e Rsc1a1 Ifnlr1 Ndc1 Cog5 Cyp3a25 Jak1 Itih1 Rps6kb1 Timcc Gbp5 Dennd1b Zfp704 Zfyve9 Eomes Xpo4 Spp1 Phkg1 Trappc2b Dcaf1 Zfp219 Thap4 Siae Mier1
Sik1 Taco1 Cbfa2t2 Vps54 U2af2 Bod1l Dctn4 Atp6v0e Foxf2 Mphosph8 Tbc1d19 Rrm1 Trim35 Mpp7 Serbp1 Insr Nabp1 Nmt2 Psd3 Zfp106 Trio Supt16 Washc1 Acnat2 Adamts6
Il12rb1 Wnk2 Herc2 Zbtb4 Myl1 Gsr Prelp Kalrn Aebp2 Itga6 Yes1 Arhgef4 Tmtc3 Scn5a Pdcd1 Gid8 Sema4f Ufm1 Ccndbp1 Ell Fam120a Ttc14 Dsc2 Serf2 Eif4e3
Pkia Cep57l1 Ptbp3 Clk3 Arhgef7 Pacsin2 Nmi Mcts1 Uimc1 Casq2 Lrch1 Rufy1 Spdl1 Ehd3 Rai2 Plekha1 Arhgap15 Strip1 Lpar1 Sclt1 Lrrk2 Naa60 Pdcd2l Txndc15 Vma21
Rab3c Taok2 Nkiras1 Mindy2 Mettl5 Arhgap10 Josd1 Sgpp1 Phc3 Lman1 Ctnnal1 Pisd Tent5c Trmt10c Sik3 Ifi203 Map4k3 Srpk2 Rbm4b Pde7a Clec1a Tnfrsf11b Bivm Osmr

Targets supported by HITS-CLIP, Luciferase Reporter Assay, Western Blot, qPCR (1):
- Ezh2 (enhancer of zeste 2 polycomb repressive complex 2 subunit)

Targets supported by HITS-CLIP, qCLASH (42):
Mboat7, Actr6, Ywhae, B2m, Tnpo2, Shmt2, Pank3, Slf2, Hars1, Ints8, Irf4, Srrm2, Acadl, Gga3, Kdm5c, Mki67, Mtmr4, Prrx1, Lrrc57, Pim1, Vezt, Prkaca, Eif3c, Tnrc6a, Rbm8a,
Tmem38b, Arid1b, Zfc3h1, Chd1, Jchain, Reep4, Mat2a, Mkln1, Hus1, Dnaja2, Smc3, Tmem131, Otud4, Eif3m, Zfp65, Txnip, Ppp2r1a

Targets supported by qCLASH (12):
- Eif3j1 (eukaryotic translation initiation factor 3, subunit J1)
- Akt1s1 (AKT1 substrate 1)
- Cd79b (CD79B antigen)
- Fcmr (Fc fragment of IgM receptor)
- Pou2af1 (POU domain, class 2, associating factor 1)
- Gm8229 (predicted gene 8229)
- Pgam1 (phosphoglycerate mutase 1)
- Slc24a3 (solute carrier family 24 (sodium/potassium/calcium exchanger), member 3)
- Qars1 (glutaminyl-tRNA synthetase 1)
- Ppp1cc (protein phosphatase 1 catalytic subunit gamma)
- Zfp763 (zinc finger protein 763)
- Pes1 (pescadillo ribosomal biogenesis factor 1)
